Organism: Mus musculus
Source: MSigDB 2026.2.Mm, GO biological process

Members (10):
- Hey2 (hairy/enhancer-of-split related with YRPW motif 2)
- Hey1 (hairy/enhancer-of-split related with YRPW motif 1)
- Esrp1 (epithelial splicing regulatory protein 1)
- Dll1 (delta like canonical Notch ligand 1)
- Hes5 (hes family bHLH transcription factor 5)
- Notch1 (notch 1)
- Atoh1 (atonal bHLH transcription factor 1)
- Mycl (Mycl proto-oncogene, bHLH transcription factor)
- Mycn (Mycn proto-oncogene, bHLH transcription factor)
- Hes1 (hes family bHLH transcription factor 1)

Gene set: GOBP_REGULATION_OF_INNER_EAR_AUDITORY_RECEPTOR_CELL_DIFFERENTIATION
regulation of inner ear auditory receptor cell differentiation
Exact source: GO:0045607
